Disease: Carcinoma, Neuroendocrine
Species: Homo sapiens
Database: DisGeNET, curated associations
UMLS: C0206695
Class: Neoplastic Process

Associated genes (12):
- MEN1 (menin 1): score 0.33; GENOMICS_ENGLAND; 0 papers
- CDKN1B (cyclin dependent kinase inhibitor 1B): score 0.31; GENOMICS_ENGLAND; 0 papers
- FH (fumarate hydratase): score 0.30; GENOMICS_ENGLAND; 0 papers
- MAX (MYC associated transcriptional regulator X): score 0.30; GENOMICS_ENGLAND; 0 papers
- RET (ret proto-oncogene): score 0.30; GENOMICS_ENGLAND; 0 papers
- SDHA (succinate dehydrogenase complex flavoprotein subunit A): score 0.30; GENOMICS_ENGLAND; 0 papers
- SDHB (succinate dehydrogenase complex iron sulfur subunit B): score 0.30; GENOMICS_ENGLAND; 0 papers
- SDHC (succinate dehydrogenase complex subunit C): score 0.30; GENOMICS_ENGLAND; 0 papers
- SDHD (succinate dehydrogenase complex subunit D): score 0.30; GENOMICS_ENGLAND; 0 papers
- VHL (von Hippel-Lindau tumor suppressor): score 0.30; GENOMICS_ENGLAND; 0 papers
- SDHAF2 (succinate dehydrogenase complex assembly factor 2): score 0.30; GENOMICS_ENGLAND; 0 papers
- TMEM127 (transmembrane protein 127): score 0.30; GENOMICS_ENGLAND; 0 papers
